Organism: Homo sapiens
Source: Harmonizome dataset InterPro Predicted Protein Domain Annotations
Set type: protein domain
Association: protein-protein domain associations by sequence similarity to domain signatures
Measurement: association by computational motif search

Genes (7):
PSMB10, PSMB11, PSMB5, PSMB6, PSMB7, PSMB8, PSMB9

Set: Peptidase T1A, proteasome beta-subunit
Link: https://www.ebi.ac.uk/interpro/entry/IPR000243
